# EGR2 (early growth response 2)

Organism: Homo sapiens
Source: ChEA3 tissue library, lymphatic
Content: genes co-expressed with the factor in samples of this tissue

Co-expressed genes (300):
EGR3, JAM2, EGR1, PTGS2, OXGR1, CCL8, DOK5, ZSCAN4, MFAP5, CXCL2, ATF3, HMGCLL1, CD200, DNAJC18, ARID5B, DMRT3, NFATC2, SELE, KLF4, TUBAL3, AC092718.1, CDON, NTN1, NR4A1, CXCL14,
TRIB1, THBS4, SELP, GPNMB, TGFB3, APOD, CTSK, IL33, GNAL, OMD, HMGB3P10, RP11-169D4.3, CFD, ZFP36, ECM2, NR4A3, NDNF, C5orf46, SFRP1, GLT8D2, FZD7, EBF1, OGN, ANGPTL1, NFE2L2,
CPXM2, MPP7, RIPPLY2, ATP1A2, FMOD, MFAP4, RBBP6, MGP, MYC, SLMAP, LUM, AQP1, SCN3B, SCARA5, SOCS3, ANGPTL5, LHFPL6, CCDC3, MYOC, RPL30, ACKR4, PRELP, PCOLCE2, DPT, APOLD1,
PARM1, ITIH5, MYOCD, PLAC9, PTGIS, CCN3, CHSY1, RCAN1, PI16, OTUD1, OLFML1, CMA1, SORBS1, IGSF10, PRRX1, RPS25, SPARCL1, HTR2A, FOSB, RPL31P57, EDIL3, POGZ, FCER1A, CSRNP1, ADAMTS1,
LCN6, PLN, RAMP2, KDM6B, CPA3, H1-9P, MMP28, DBX2, PNRC1, NTS, KERA, COBLL1, PLEKHG2, TPPP3, PDLIM3, RAPGEF4, TPSAB1, NTRK3, ST8SIA6, ENTREP1, PPTC7, ALDH1A2, TMEM47, NFKBIZ, CNST,
PLA2G4A, SLAIN2, HEXIM1, SCARA3, FILIP1L, THBD, GAS1, ANKRD29, TSHZ2, TCEAL5, EBF2, SV2B, JPH2, ID4, SCN4B, AOC3, MMP2, FAM180B, DCAF12L2, SCUBE3, CASQ2, RP5-1052I5.2, HBEGF, BTG2, PLPP3,
APCDD1, AC003682.17, HAS3, STXBP6, RPS15A, MXI1, KCNS2, LDAF1, OSR2, PODN, RP11-481H12.1, HLA-DPA1, MEDAG, HLA-DRA, GALNT13, PPP1R12B, SYNDIG1, SRF, RP11-10G12.1, CNN1, GDF6, PI15, CRYAB, CD83, ACTG2,
NPAS4, IGFBP5, NFIL3, RPL9P31, HPSE2, ASPN, PMP22, LRFN5, PPP3CB, NMNAT2, SHOX2, ZXDB, CILP, IRAG1, CXCL3, PLCXD3, IL6, CCNI, TMOD1, CYB5D1, SH3BGRL, PID1, PIP5K1B, RGMA, BMP5,
KLF7, RPL31, RAMP3, RAB30, ETV6, DNAJB5, SBSPON, ABCA10, RPE65, SYNPO2, PLA1A, HIVEP1, HOXC12, TPM2, RP11-136C24.3, JUNB, GDF3, PDE5A, KCNMB1, AC005682.6, ACKR3, SLC2A3, RP11-309L24.6, ZBTB4, CD300LG,
ZNF385D, GSTM5, NEXN, IQCN, PDZRN3, KLF11, KDM3A, BRD2, SMOC2, ADAM33, CYBRD1, CPE, LVRN, CX3CL1, PLA2G5, CLEC3B, GASK1A, INSYN1, SPEG, PNCK, DPYSL3, AC010733.5, FBLN7, GSTA3, LMX1A,
MAOB, RAB21, LMOD1, ETV3, EN1, NIPAL2, CCN5, LGALS3, FAM180A, EGFL8, MYLK, SGCD, DDX18, ARHGAP20, PLAAT5, PDE1A, CYP4Z1, ESD, VEGFB, SERPINB1, SGK1, DAB1, MYH11, RSPO3, SERTAD1,
ZNF721, PENK, SNX9, CSRP2, SLC6A16, HSPB8, USP12, PDZRN4, LAPTM4A, ARC, KLF10, ZNF532, RBM24, HNMT, EMP1, CDK15, TNFAIP6, C1QTNF7, DCN, TSPAN7, SRSF4, CDKN1A, TMEM74, IER3, C1QTNF1
